Organism: Homo sapiens
Source: Orphanet rare diseases and associated genes

Associated genes (1):
- RAC2 (Rac family small GTPase 2): disease-causing germline mutation(s), PMID:10758162

Disease: Infantile LAD-like disease due to RAC2 deficiency
Neutrophil immunodeficiency syndrome is a primary immunodeficiency characterized by neutrophilia with severe neutrophil dysfunction, leukocytosis, a predisposition to bacterial infections and poor wound healing, including an absence of pus in infected areas.
Identifier: ORPHA:183707
Parent terms: is a Non-syndromic congenital phagocyte functional defect
